Organism: Saccharomyces cerevisiae
Source: YeastEnrichr library GO Biological Process 2018
Set type: genes annotated to a Gene Ontology biological process

Genes (9):
RGT2, YCK2, ROD1, YCK1, GPB2, GPB1, GPA2, GPR1, SNF3

Gene set: cellular response to glucose stimulus (GO:0071333)
